Organism: Mus musculus
Source: Alliance of Genome Resources disease annotations
Evidence codes: IEA electronic annotation

Associated genes (1):
- C9 (complement component 9): implicated via orthology, IEA based on C9 (Hsa)

Disease: age related macular degeneration 15
An age related macular degeneration conferred by variation in the C9 gene on chromosome 5p13.
Identifier: DOID:0110027
Synonyms: ARMD15
Parent terms: is a age related macular degeneration
